# AAGGAGG

Organism: Homo sapiens
Source: miEAA, miRBase Seed family mature

microRNAs (3):
hsa-miR-6891-5p, hsa-miR-12118, hsa-miR-3173-3p
